Organism: Homo sapiens
Source: ChEA3 tissue library, osteoblast
Content: genes co-expressed with the factor in samples of this tissue

Co-expressed genes (300):
RP5-1092L12.2 ECRG4 SLC2A12 MLXIPL ALDH3A2 NPNT VWA5A ZNF704 CYBRD1 PRDM6 SNX21 TMOD3 NANOS1 SETBP1 ADCY2 FOXC1 ZNF521 SLC47A1 RSPO2 MEGF9 CHPT1 FGF9 EYA4 FXYD1 HDAC4
TNXB ST6GALNAC2 PLCE1 EGFL6 IGFBP5 HMCN1 FMOD ROBO2 OR10D1P TFAMP1 FRMD4B FAT4 ZNF503 FAM110B GAB1 JAKMIP3 PRRX1 TMOD2 ARHGAP21 CNTNAP2 CCT7P1 ZNF664 GHR AHCYL2 CEP68
TOX SIK2 ADCY9 OLFML1 ANK2 DCN FGF7 SESTD1 COL14A1 CYP2U1 PLPP3 MYCN LGR5 FLRT3 CAMK1D PDE5A RNF13 GMNC DOK6 SLC30A4 CHRD ALDH3A1 ACSBG2 RAET1E KLHL13
PAX1 SULF2 TSPAN11 SWAP70 GPC3 GALNT1 AHR OMD RNASEL PTPRK CDC50B SLC23A2 TMTC1 GNAL RP11-310H4.6 PTH1R RP11-73B2.6 LRRK2 ABCC2 GPR78 SLC47A2 C11orf87 KCND3 TNP1 KAZN
CPA1 SERAC1 MDFIC XPNPEP2 SLC1A7 PLEKHM3 TRAM1 PRSS51 IGF1R TNRC6C TLL2 CCPG1 SLC5A9 C6orf89 LAYN RP11-212D19.5 CLIP4 RP11-266L9.6 ALCAM NEO1 CDC14B MAN1C1 TMEM184A CTA-313A17.5 BMPR1A
THEM5 OBP2A VN1R110P TIMP2 RBMS1 ZC3H12B SGMS1 MID1 PALM2AKAP2 SPTLC3 ZNF573 MAF PTPRG CPZ PLSCR4 FGF17 LAMB2 RP11-96C23.11 CYYR1 LEPR RP11-45H22.2 HLF KLF4 TMEM50A CDC42P2
TUBBP6 ARHGAP5 ITGBL1 SEMA5B MN1 CBLL2 DAPK1 MBP STON1 SCML2P2 ZBTB37 FAM8A1 RNF144B TMEM170B GABPA RDH10 LMX1B PIEZO2 LRRN4CL RP11-46B11.2 COQ8B CNR1 SNX29 APP BMS1P3
KLF3 OR8A1 GTF2IRD2B GUCY1A1 PANX3 MR1 PSMA3P1 LENEP CHRNA6 MROH9 DNAH10 IRX6 IRX4 GLCCI1 CCDC160 INSYN1 CYP4V2 AC068724.1 ADAMTS3 FLRT2 S100P CCDC172 ULK2 AMACR ARHGEF12
LRRC8D LY75 RAMP3 FXYD4 COL4A3 PTGER4 ATP8B2 LGI1 RCAN2 PTN EIF2AP4 KDSR MDGA1 RGL1 PALMD CHD5 INPP4A SLC38A4 HIGD1AP11 AC012314.19 FAM135A GMDS FGF14 RCBTB2 POLR2CP1
MYLIP PTH FAM13C ZNF347 PPM1H KIF28P HEMK2 RP11-222O23.1 TOR1AIP1 MAN1A1 ZNF181 AC018892.9 ROCK2 ELK4 IQCE GAS1 TMEM74 RPLP0P1 SIPA1L2 PLCL1 ZNF570 CTC-461H2.2 CYP46A4P GS1-541M1.2 OR8D1
RP11-775E10.1 RP11-89C3.2 FAM90A10 DNM1P48 IGLV4-60 LL22NC03-75A1.9 PCMTD1P3 RP11-121C1.1 RP11-142L4.2 RP11-175I6.1 RP11-4M23.7 RP11-5G18.2 RP11-627D16.2 RP11-642E20.2 RP4-738P15.4 SLC35G1 OLFML2A PARD3B OR8Q1P MPPE1 LMBRD1 TTC28 RP11-266L9.3 FBXW2 ADD3
PCDHB11 UST CYP26B1 THRB USP25 TMEM184C GS1-388B5.1 REV3L AZGP1P2 EIF1P1 ZMAT3 TAS2R3 JAM3 TBC1D5 OR8D2 RP11-281O15.2 MKX CYP1B1 SESN3 OR8G2P SIX4 IFT38 SEMA3B TRABD2B MSX2

Transcription factor: FOXP2 (forkhead box P2)
